bub1-bub3 complex
Schizosaccharomyces pombe, Gene Ontology annotations

Protein complex that associates with the kinetochores.

Identifier: GO:1990298
Parent terms: is a protein-containing complex
Aspect: cellular component
Evidence codes: IBA biological aspect of ancestor; IMP mutant phenotype; IPI physical interaction

Genes annotated directly (2):
- bub1 (protein kinase Bub1): part of, IMP PMID:22521786; IPI PMID:22660415
- bub3 (mitotic spindle checkpoint WD repeat protein Bub3): part of, IMP PMID:22521786; IPI PMID:22660415; IBA
